Organism: Homo sapiens
Source: Harmonizome dataset NURSA Protein-Protein Interactions
Set type: interacting protein
Association: protein-protein associations by co-occurrence of proteins in complexes recovered using IP-MS
Measurement: protein complex by immuno-precipitation followed by mass spectrometry

Genes (1):
RALBP1

Gene list: REPS1
RALBP1 associated Eps domain containing 1. This gene encodes a signaling adaptor protein with two EH domains that interacts with proteins that participate in signaling, endocytosis and cytoskeletal changes. The encoded protein has been found in association with intersectin 1 and Src homology 3-domain growth factor receptor-bound 2-like (endophilin) interacting protein 1 when intersectin 1 was isolated from clathrin-coated pits. The encoded protein has also been shown to interact with amphiphysin, a cytoplasmic protein at the surface of synaptic vesicles. Alternative splicing results in multiple transcript variants encoding different isoforms. [provided by RefSeq, Mar 2014] (NCBI Entrez Gene Database, 85021)
Link: http://www.ncbi.nlm.nih.gov/gene/85021
